MAGEA2
Homo sapiens, Harmonizome dataset Pathway Commons Protein-Protein Interactions

melanoma antigen family A2. This gene is a member of the MAGEA gene family. The members of this family encode proteins with 50 to 80% sequence identity to each other. The promoters and first exons of the MAGEA genes show considerable variability, suggesting that the existence of this gene family enables the same function to be expressed under different transcriptional controls. The MAGEA genes are clustered at chromosomal location Xq28. They have been implicated in some hereditary disorders, such as dyskeratosis congenita. This gene has two identical copies at different loci. Alternatively spliced transcript variants encoding the same protein have been identified for this gene. [provided by RefSeq, Jul 2008] (NCBI Entrez Gene Database, 4101)

Link: http://www.ncbi.nlm.nih.gov/gene/4101
Set type: interacting protein
Association: protein-protein associations from low-throughput or high-throughput protein-protein interaction data
Measurement: association by data aggregation

Genes (9):
HDAC3, UBE2H, PML, TRIM28, TP73, UBC, UBA1, TP53, SEPTIN5
